Organism: Mus musculus
Source: miEAA, miRTarBase mature

microRNAs (2):
mmu-miR-330-5p, mmu-miR-326-3p

microRNA set: Clgn
